Organism: Danio rerio
Source: Alliance of Genome Resources curated wild-type expression
Aspect: zebrafish anatomy

Genes expressed here (1):
- shha (sonic hedgehog signaling molecule a): (Pharyngula:Prim-5, RNA in situ) PMID:16815307; (Pharyngula:Prim-15, RNA in situ) PMID:16949569; 2 more

Structure: zone of polarizing activity pectoral fin bud
A small group of mesodermal cells located at the posterior margin of the developing fin bud. The ZPA is thought to produce retinoic acid and  thereby provides positional information to the developing bud.
Identifier: ZFA:0001451
Parent terms: is a anatomical entity; is a portion of tissue; part of mesoderm pectoral fin bud
